microRNA set: GUACCAC
Species: Mus musculus
Database: miEAA, miRBase Seed family mature

microRNAs (1):
- mmu-miR-7669-5p
